Organism: Homo sapiens
Source: Harmonizome dataset HMDB Metabolites of Enzymes
Set type: metabolite
Association: protein-metabolite associations by manual literature curation
Measurement: association by literature curation

Genes (77):
ABCB4 APOA5 ARFGAP1 ATP10A ATP10B ATP10D ATP11A ATP11B ATP11C ATP8A1 ATP8A2 ATP8B1 ATP8B2 ATP8B3 ATP8B4 ATP9A BDH1 CEPT1 CHKA CHPT1 CLC LCAT LPCAT1 LPCAT2 LPCAT3
LRAT LYPLA1 LYPLA2 MOGAT2 PCTP PCYT1A PCYT1B PEBP1 PEBP4 PEMT PITPNA PITPNB PITPNM1 PITPNM2 PITPNM3 PLA2G10 PLA2G12A PLA2G12B PLA2G15 PLA2G1B PLA2G2A PLA2G2C PLA2G2D PLA2G2E PLA2G2F
PLA2G3 PLA2G4A PLA2G4B PLA2G4C PLA2G4D PLA2G4E PLA2G4F PLA2G5 PLA2G6 PLB1 PLCD3 PLD1 PLD2 PLD3 PLD4 PLD6 PLSCR1 PLSCR2 PLSCR3 PLSCR4 PLSCR5 PLTP PNPLA6 PTDSS1 SCGB1A1
SGMS1 SGMS2

Gene list: PC(16:1(9Z)/14:1(9Z))
Link: http://www.hmdb.ca/metabolites/HMDB07999
